Transcription factor: ZNF134 (zinc finger protein 134)
Species: Homo sapiens
Database: ChEA3 tissue library, lymphatic
Content: genes co-expressed with the factor in samples of this tissue

Co-expressed genes (300):
HIVEP1 SIN3A PHF20 ASB7 ATP5MFP6 H2AZP4 RFX7 EMSY CDC42SE2 PRDM2 WDR44 SENP1 KAT6A BACH2 MAPK1IP1L PHF3 TAB2 FAM117B CDC73 KMT2E HMGN1P2 DUSP11 RP11-14I17.1 RP11-244H3.4 GATAD2B
ZHX2 CTD-2017C7.3 NUP153 ZSCAN12 CTC-432M15.3 HLA-U PRRC2C RAB8B RBL1 IGLV5-37 BPTF KMT2A FYTTD1 RNMT JARID2 AC079807.3 CTD-2339M3.1 ZNF597 USP47 NPAT LY9 TAF3 TRAF6 DDX18 ARID4B
ARPP19 SLU7 MIMS1 TPT1P10 ELF1 USP37 RSF1 ZSCAN26 RIOK1 IGKV1-6 MTRNR2L10 DUSP18 NIPA2 TRAJ50 DDI2 RNF38 UBE2V1P1 TRAJ25 SETD2 ZBTB24 BCOR IGLV9-49 FOXP1 RSBN1 VPS4B
RPS6KB1 EZR BLOC1S5 SHOC2 YWHAQP6 LRRFIP1 CTA-331F8.1 P2RY10 AP000580.1 SLFN5 SERTAD2 MED1 RP11-247I13.6 AC010733.5 SAP130 PHC3 MRPL53P1 OR7E26P OR7E7P AC024060.1 TOPORS TRIM23 MIEF1 MTRNR2L6 KIF2A
CCNI PLAGL2 TET2 CASP2 ZDHHC2 RP11-254B13.4 NSUN4 CYCSP38 IGKV1OR22-5 TPM3P7 ZNF551 IGHV2-26 RP5-864K19.6 ZNF184 CCR7 MED13 USP42 TDP1 CCDC174 GTF3AP2 CRNKL1 ZNF430 FBXO34 JMY CRKL
RP11-449H3.3 GPBP1 GPR183 OXSR1 PATL1 WAPL ZNF585B ZNHIT6 SBNO1 FGF9 XRN1 MYNN FRS2 NCOA3 CLASP1 CCDC91 VCPIP1 MTRNR2L8 CSTF1 HIVEP2 RP11-23J18.1 CYP20A1 DCAF1 CNOT1 PIGCP1
ZNF398 EYA3 USPL1 KDM5A ZC3H13 REL RPS2P41 PROSER1 SLC38A1 RP11-731J8.1 ZNF407 IGLV2-5 ZBED6 DNAJC19P5 ATF2 RNF168 GNA13 VN1R83P CRLF3 RP11-214K3.5 CEP97 PTBP3 ASCC1 CPSF2 CNST
PPTC7 KPNA1 RIMOC1 RP1-302D9.5 ZNF852 ATXN7L1 CYP2F2P DNAJC16 ZNF280B TRAF3 ZC4H2 HMGB1P7 B4GALT1 AIG1P1 RPRD2 LSM12P1 BCORL1 PHLPP2 CNOT4 RP11-288K12.1 ZNF574 TRBV24-1 CTD-2207O23.3 MT1XP1 NEK4
AMBRA1 IGLJ3 RP11-82O19.2 RP11-201O14.1 NSD1 RP11-256K9.1 SFMBT1 INIP ARCN1 AP3M1 ICE1 SMC3 TBL1X MRPS21P9 NECTIN4-AS1 GCNT7 ABLIM1 QRSL1P3 RP11-603J24.9 ELK4 ZNF41 AP000936.1 RP11-571F15.2 HMGXB4 TMEM39A
ZMYM5 RP11-375A20.1 CCL22 GPR18 LIN7C CTD-2010I16.1 BIRC3 RPL36AP33 TMEM41B GPR174 ANKRD17 NCOA2 EFCAB14 FIP1L1 PKNOX1 IGKJ4 TRAJ27 RPLP2 RPS26P21 BAG5 MSH3 RP11-392O18.2 SLX4IP TLR9 MAPRE2
GGNBP2 RP11-849F2.7 ST7L IGKV1OR2-11 IGKV1OR2-9 IGLV2-28 RP11-391L3.5 ANKRD12 DDX6 REST PHACTR2P1 AC074338.4 ZBTB34 ARL14EP PAK2 EPC2 ZNF233 USF3 MORC3 KLHL8 SCAPER BLOC1S5-TXNDC5 BORCS5 KICS2 HELZ
PRDM4 ELF4 EIF5AP3 ZNF568 LIN54 KLHL28 STAG1 PRR14L MTPAP THAP2 EFL1 RP11-480N24.4 NUDCD2 LNPEP ACTR8 TRAJ32 LEO1 PIK3C3 RP1-261D10.1 SMAD3 ZEB1 CD44 RLF FLACC1 SP110
